# microtubule nucleation

Organism: Arabidopsis thaliana
Source: Gene Ontology annotations
Aspect: biological process
Evidence codes: IBA biological aspect of ancestor; IDA direct assay; IEA electronic annotation; IMP mutant phenotype; TAS traceable author statement

The process in which tubulin alpha-beta heterodimers begin aggregation to form an oligomeric tubulin structure (a microtubule seed). Microtubule nucleation is the initiating step in the formation of a microtubule in the absence of any existing microtubules ('de novo' microtubule formation).

Genes annotated directly (12):
- GCP4 (GAMMA-TUBULIN COMPLEX PROTEIN 4): acts upstream of or within, IMP PMID:20118227 | involved in, IEA; IBA
- GCP2 (gamma-tubulin complex protein 2): acts upstream of or within, IMP PMID:16603653 | involved in, IEA; IBA
- AT5G17410 (Spc97 / Spc98 family of spindle pole body (SBP) component): involved in, IEA; IBA
- emb1427 (Spc97 / Spc98 family of spindle pole body (SBP) component): involved in, IEA
- SPC98 (spindle pole body component 98): acts upstream of or within, TAS PMID:12006626 | involved in, IEA; IBA
- MAP65-1 (microtubule-associated proteins 65-1): acts upstream of or within, IDA PMID:15908607
- TUBG1 (gamma-tubulin): acts upstream of or within, IMP PMID:16603653 | involved in, IEA; IBA
- AT1G23790 (dicer-like protein (DUF936)): involved in, IMP PMID:38079222
- AT1G20570 (Spc97 / Spc98 family of spindle pole body (SBP) component): involved in, IEA; IBA
- AUG2 (HAUS augmin-like complex subunit): acts upstream of or within, IMP PMID:22505726 | involved in, IBA
- AT1G70340 (dicer-like protein (DUF936)): involved in, IMP PMID:38079222
- AT3G43610 (Spc97 / Spc98 family of spindle pole body (SBP) component): involved in, IEA; IBA

Shown not to apply (1):
- ATMAP65-6 (Microtubule associated protein (MAP65/ASE1) family protein): involved in, IDA PMID:15908607

Further genes annotated to more specific terms (2):
GIP1 GIP2

Identifier: GO:0007020
Parent terms: is a microtubule cytoskeleton organization; part of microtubule polymerization
Child terms with annotated genes: microtubule nucleation by microtubule organizing center (2)
